Organism: Homo sapiens
Source: Enrichr library PFOCR Pathways 2023
Set type: genes read from a pathway figure of a published paper
Resource: https://pfocr.wikipathways.org/

Genes (10):
- CD4 (CD4 molecule)
- CXCR1 (C-X-C motif chemokine receptor 1)
- CXCR2 (C-X-C motif chemokine receptor 2)
- IL33 (interleukin 33)
- IL6R (interleukin 6 receptor)
- MYD88 (MYD88 innate immune signal transduction adaptor)
- TH (tyrosine hydroxylase)
- TLR3 (toll like receptor 3)
- TLR4 (toll like receptor 4)
- TSLP (thymic stromal lymphopoietin)

Gene set: PMC6557983 F1
Study: PMC6557983
